Gene set: Polyarthritis systemic
Species: Homo sapiens
Database: Enrichr library Rare Diseases AutoRIF ARCHS4 Predictions
Set type: genes associated with a disease
Resource: https://amp.pharm.mssm.edu/geneshot/

Genes (200):
NADK, MOB3A, TYROBP, NFKBIE, LILRB4, OSCAR, CD4, NLRC5, ADCY7, GPR132, NFAM1, TICAM1, LGALS9, PIK3AP1, OAS2, LILRB1, PTK2B, ACSL1, EFHD2, TFEB, TNFRSF14, ICAM1, VSIR, PLEK, GRAMD1A,
ADORA2A, TGFB1, SIGLEC9, GRK2, RHOG, ELL, AMPD3, HCK, PARVG, TBXAS1, NINJ1, STAT5A, TNFAIP8, PPM1M, TLR8, CEBPB, TLR2, GPSM3, LCP1, ARRB2, CD53, NCF1, HLA-B, LRRC25, ADGRE2,
MX2, CTSS, FERMT3, TNIP1, RNF19B, LYN, ELF4, TNFRSF1B, MGAT1, RELT, SLC43A2, FMNL1, APBB1IP, DOK3, CORO1A, NFKB1, MYO1G, CCRL2, TCIRG1, AOAH, TYMP, IL17RA, IRF5, HK3, CD68,
C3AR1, WAS, ARHGAP30, CSK, FCGRT, LILRB2, ARHGAP4, FCER1G, TNFAIP2, MYD88, THEMIS2, ARHGAP27, IRF9, HLA-DRB1, CYTH1, SPI1, WIPF1, NOD2, MAN2B1, EVI2B, NCF1C, GNAI2, SASH3, MYO9B, LSP1,
GRN, GPR84, PIK3CD, STK40, CD274, IFI30, RPS6KA1, RASSF5, CSF2RB, DOCK2, FGR, SLAMF7, MPEG1, LAPTM5, TOM1, BCL3, SLC15A3, SH3BP1, IL4R, PLCB2, TRIM25, PTPN6, RAPGEF1, CTSZ, CCR5,
ARAP1, GMIP, PIM3, SQOR, STX11, HLA-E, SBNO2, CYBA, TRAF1, SMAP2, EHD1, NPL, PLEKHO1, PLEKHO2, RAC2, ADA2, HCLS1, LITAF, SIRPA, APOBR, RIN3, CD40, LCP2, OGFR, LILRA6,
NCF4, VASP, IRF7, AQP9, ARHGAP45, IFNGR2, CLEC4E, TAP1, CD48, PARP10, CYBB, EMILIN2, RELB, LILRB3, ADGRE5, SLC2A6, NCF2, IL10RA, HLA-A, RUNX3, NCKAP1L, NFKB2, GBP2, ALOX5, ADAM8,
SIGLEC1, HELZ2, UNC93B1, PRKCD, IL6R, CCR1, STXBP2, DHX58, IRF1, PTAFR, AP5B1, PIK3R5, PLAUR, PILRA, STAT6, C5AR1, PFKFB3, PPP1R18, MYO1F, ITGAX, CYTH4, VAV1, ZC3H12A, SECTM1, NCF1B
